# mediator complex binding

Organism: Bos taurus
Source: Gene Ontology annotations
Aspect: molecular function
Evidence codes: IEA electronic annotation

Binding to a mediator complex. The mediator complex is a protein complex that interacts with the carboxy-terminal domain of the largest subunit of RNA polymerase II and plays an active role in transducing the signal from a transcription factor to the transcriptional machinery. The Saccharomyces complex contains several identifiable subcomplexes: a head domain comprising Srb2, -4, and -5, Med6, -8, and -11, and Rox3 proteins; a middle domain comprising Med1, -4, and -7, Nut1 and -2, Cse2, Rgr1, Soh1, and Srb7 proteins; a tail consisting of Gal11p, Med2p, Pgd1p, and Sin4p; and a regulatory subcomplex comprising Ssn2, -3, and -8, and Srb8 proteins. Metazoan mediator complexes have similar modular structures and include homologs of yeast Srb and Med proteins.

Genes annotated directly (3):
- ELK1 (ETS transcription factor ELK1): enables, IEA
- GLI3 (GLI family zinc finger 3): enables, IEA
- NIPBL (NIPBL cohesin loading factor): enables, IEA

Identifier: GO:0036033
Parent terms: is a protein-containing complex binding
